Organism: Homo sapiens
Source: miEAA, GO Annotations indirect mature

microRNAs (22):
- hsa-miR-451a
- hsa-miR-9-3p
- hsa-miR-143-3p
- hsa-miR-302a-5p
- hsa-miR-133a-5p
- hsa-miR-211-5p
- hsa-miR-204-5p
- hsa-miR-942-3p
- hsa-miR-338-3p
- hsa-miR-524-5p
- hsa-miR-29b-3p
- hsa-miR-491-5p
- hsa-let-7e-5p
- hsa-miR-132-3p
- hsa-miR-320a-3p
- hsa-miR-9-5p
- hsa-miR-125b-5p
- hsa-miR-203a-5p
- hsa-miR-133b
- hsa-miR-21-5p
- hsa-miR-892b
- hsa-miR-15b-5p

microRNA set: negative regulation of cation channel activity (GO:2001258)
